Organism: Homo sapiens
Source: GenCC gene-disease validity submissions

Genes (1):
- SATB2 (SATB homeobox 2): definitive (autosomal dominant, ClinGen) PMID:18255030 PMID:22825848; definitive (autosomal dominant, Illumina) PMID:16960803 PMID:17377962; strong (autosomal dominant, PanelApp Australia) PMID:28151491 PMID:29023086

Disease: SATB2 associated disorder
Identifier: MONDO:0100147
